# ferroxidase activity

Organism: Gallus gallus
Source: Gene Ontology annotations
Aspect: molecular function
Evidence codes: IBA biological aspect of ancestor; IEA electronic annotation; ISS sequence or structural similarity

Catalysis of the reaction: 4 Fe2+ + 4 H+ + O2 = 4 Fe3+ + 2 H2O.

Genes annotated directly (5):
- FTH1 (ferritin heavy chain 1): enables, IEA; ISS
- A0A8V0YWF9: enables, IEA
- HEPHL1 (hephaestin like 1): enables, IEA; IBA
- CP (ceruloplasmin): enables, IEA
- HEPH (hephaestin): enables, IEA; IBA

Identifier: GO:0004322
Parent terms: is a oxidoreductase activity, acting on metal ions, oxygen as acceptor
